Drugs and their targets in the Therapeutic Target Database (DSigDB)
Organism: Homo sapiens
Each line gives the genes, then the name.

inhibitor of CCR2, CCR1 -> CHEMBL435258
inhibitor of CCR2, CCR3 -> UNII-PON9OFP69G
antagonist of CCR3; drug s of CCR3 -> AGN-PC-00CIUN
antagonist of CCR3; drug s of CCR3 -> YM-355179
inhibitor of CCR4 -> CHEMBL206788
inhibitor of CCR4 -> CHEMBL424689
inhibitor of CCR4 -> CHEMBL378272
inhibitor of CCR4 -> CHEMBL207589
inhibitor of CCR4 -> CHEMBL382244
inhibitor of CCR4 -> CHEMBL509396
inhibitor of CCR4 -> CHEMBL207857
inhibitor of CCR4 -> CHEMBL207479
inhibitor of CCR4 -> CHEMBL379460
inhibitor of CCR4 -> CHEMBL438248
inhibitor of CCR4 -> CHEMBL206878
inhibitor of CCR4 -> CHEMBL383736
inhibitor of CCR4 -> CHEMBL208452
inhibitor of CCR4 -> CHEMBL206103
drug s of CCR4 -> CHEMBL2178575
drug s of CCR5 -> Cenicriviroc
drug s of CCR5 -> furan-2,5-dione- tetradec-1-ene(1:1)
antagonist of CCR5; drug s of CCR5 -> CHEMBL1688243
antagonist of CCR5; drug s of CCR5 -> CHEMBL1951914
inhibitor of CCR5 -> CHEMBL233385
drug s of CCR5 -> Aplaviroc hydrochloride
antagonist of CCR5; drug s of CCR5 -> Ancriviroc
antagonist of CCR5; inhibitor of CCR5; drug s of CCR5 -> Maraviroc
inhibitor of CCR5 -> CHEMBL255858
inhibitor of CCR5 -> CHEMBL233845
antagonist of CCR5 -> E913
inhibitor of CCR5 -> Anibamine
inhibitor of CCR5 -> SCH-210971
antagonist of CCR5; drug s of CCR5 -> TAK-779
drug s of CCR5 -> TAK-220
inhibitor of CCR5 -> CHEMBL391379
antagonist of CCR5; drug s of CCR5 -> Vicriviroc
antagonist of CCR5; drug s of CCR5 -> CHEMBL2107311
inhibitor of CCR5 -> Variecolin
ligand of CCR8 -> 4-Bromophenyl sulfone
inhibitor of CCR8 -> CHEMBL222110
